Organism: Homo sapiens
Source: Enrichr library ARCHS4 TFs Coexp
Set type: genes whose expression correlates most with the named gene across public RNA-seq samples
Resource: http://amp.pharm.mssm.edu/archs4

Genes (299):
MRPL42, AL138706.1, OR7D2, SERF1A, DRC8, NR6A1, ZGRF1, CA5A, DNTTIP2, CCDC150, TMC2, DRAXIN, ZNF99, ZNF814, ZNF90, SCN11A, LA16C-431H6.6, PIAS2, ESYT3, ZBTB8A, AC073065.3, STRN3, TMEM170A, HELLS, ZNF793,
CCNB3P1, STMP1, TERF1, ZNF383, ZNF506, MAS1, LYPD5, C2orf81, TVP23C, CHRNA5, CHD9, PRR19, SUZ12P1, USHBP1, PCDHB1, ZNF891, GPR82, ZBTB25, DMC1, ZNF738, SLC9A4, C17orf75, ZNF813, ZNF675, RP11-804M7.1,
ZNF321P, KIAA1958, KB-1980E6.2, C3orf62, ZNF253, C4orf36, RP11-570L14.1, SRSF3, DOCK8-AS1, ZNF486, IZUMO2, RNFT2, BNIP3P17, GJC1, TMEM116, MIXL1, PCDHA9, FUT1, OLA1P3, STRC, ZNF283, ZNF835, MARVELD3, TSLIG3C, ZNF101,
EFCAB11, ZNF568, PPP5D1P, RBL1, ZDHHC15, DEPDC4, ZNF714, TMEM213, NPFFR1, DAAM1, LYRM4, RP11-648O15.1, CTD-2542C24.2, FOXL2NB, ESCO1, S100PBP, ZNF566, KCTD19, MRPS17, ZNF713, CHEK1, MRPS31P5, GTF2E1, RP11-701H24.9, CATSPER2P1,
RBMX, OR13I1P, RP11-307A17.2, IDH1, RPGRIP1L, COX18, GALR1, GAN, SALL4, RP11-217O12.1, FBXO48, XKR9, ANP32E, ZFP42, ZNF726, P2RX5-TAX1BP3, PACRGL, NANOG, CRIPTO3, FAM221A, GULP1, HCAR1, NPAP1, KIF6, PGBD4,
PCDHA4, EXOSC8, ZNF382, KIR3DX1, CYP20A1, DCAF17, FBXO36, CCDC90B, KNOP1, AS3MT, SUMO1, ZNF665, ZNF43, CYP3A43, MSH2, MINDY2, SUMO2, CTD-2521M24.4, HERC2P5, EPB41L4A, MTND4P30, TMC7, ATP1A4, ARSK, DLEU1,
CENPK, ZNF850, TMEM266, ZNF347, CHEK2, TPTE2P2, RP11-111M22.2, ZNF273, ZNF724, TMEM209, BNIP3P28, FAM234B, WNK3, PKD1L2, RBM7, HDAC2, LRTOMT, BAG4, CEP15, C9orf85, BTF3L4, ZNF431, ZNF419, LYRM7, UBE2V2,
ORC4, ZBTB8B, SPC25, AL353898.1, GABPB2, AC111200.2, GTF2IP7, HERC4, TEX10, TBL1XR1, GMEB1, IPO5P1, AFG2A, CABP4, ZNF500, PCBD2, AC156455.2, ZNF470, RO60, NAE1, GEMIN6, GSDMA, AP006285.2, GRK4, ZNF169,
EEF1E1, ZNF844, GLB1L3, C2orf92, PCDH11Y, WDR17, ACTR6, MORN3, AC016712.1, PCDHA10, METTL2B, ZNF674, TLK1, TMEM105, CFAP97D1, PDE4C, CIMIP5, HMGB1, C6orf62, PPAT, FAM177A1, GPR137C, ZBTB3, ZNF969P, MPLKIP,
UBE2D3, METTL6, YWHAQP5, SSB, AC110926.4, MORF4L1, TCEAL8, TMEM68, XPNPEP3, CRIPTO, ZNF620, ZNF93, LSM12, ZNF492, C1orf167, NUGGC, ZNF121, NUDT10, SKA1, FADS6, ZNF556, ZNF610, RP11-566K19.12, IFT22, ASB18,
FAM161A, OR7E94P, RPP30, LUC7L3, H2AZ1, TMEM167A, MRPS17P1, AMD1P4, PTGES3L, GEN1, MCF2L2, EIF4E, ACOXL, AEBP2, ZNF716, LCTL, ZNF702P, TCEANC, SRP9, CEACAM22P, C12orf43, RP11-345J4.5, ZNF788P, GSG1, RP11-15G8.1,
ABRAXAS1, RP11-154D6.2, ZNF826P, THAP6, CHAF1B, PNISR, TRIM59, ZNF829, AP006285.1, VENTX, PRKN, CTC-281F24.3, ESCO2, FAM153CP, H2BC26, ZNF430, EXOSC3, ZNF677, METTL2A, RP11-34P1.1, ZNF626, RP11-74M13.4, MAPK1IP1L, ZNF567

Gene set: ZNF681 human tf ARCHS4 coexpression
